prolonged estrous cycle
Mus musculus, Mouse Genome Informatics, Mammalian Phenotype annotations of single-gene genotypes

increase in the length of the estrous cycle

Identifier: MP:0009006
Synonyms: prolonged estrus cycle; prolonged oestrous cycle
Parent terms: is a abnormal estrous cycle

Genes whose perturbation gives this phenotype (35):
- Adcyap1r1 (adenylate cyclase activating polypeptide 1 receptor 1): Adcyap1r1<tm1Bbt>/Adcyap1r1<tm1Bbt> PMID:11193864
- Trpc5 (transient receptor potential cation channel, subfamily C, member 5): Trpc5<tm1.1Clph>/Trpc5<tm1.1Clph> PMID:31285329; Trpc5<tm1.2Mfre>/Trpc5<tm1.2Mfre> PMID:31285329
- Thra (thyroid hormone receptor alpha): Thra<tm2Ven>/Thra<tm2Ven> PMID:11731613
- Bmal1 (basic helix-loop-helix ARNT like 1): Bmal1<tm1Bra>/Bmal1<tm1Bra> PMID:19056819
- Lep (leptin): Lep<ob>/Lep<ob> PMID:12000791
- Csf1 (colony stimulating factor 1 (macrophage)): Csf1<op>/Csf1<op> PMID:9002639
- Cftr (CF transmembrane conductance regulator): Cftr<tm1Unc>/Cftr<tm1Unc> PMID:18325992; Cftr<tm1Kth>/Cftr<tm1Kth> PMID:18325992
- Insl3 (insulin-like 3): Insl3<tm1Par>/Insl3<tm1Par> PMID:10391220
- Ncoa3 (nuclear receptor coactivator 3): Ncoa3<tm1Jxu>/Ncoa3<tm1Jxu> PMID:10823921
- Cdkn1b (cyclin dependent kinase inhibitor 1B): Cdkn1b<tm1Ako>/Cdkn1b<tm1Ako> PMID:8646780
- Ghr (growth hormone receptor): Ghr<tm1Jjk>/Ghr<tm1Jjk> PMID:12297526
- Csf1r (colony stimulating factor 1 receptor): Csf1r<tm1Ers>/Csf1r<tm1Ers> PMID:11756160
- Tiparp (TCDD-inducible poly(ADP-ribose) polymerase): Tiparp<Gt(ROSA)79Sor>/Tiparp<Gt(ROSA)79Sor> PMID:19056881
- Akr1c18 (aldo-keto reductase family 1, member C18): Akr1c18<tm1Mni>/Akr1c18<tm1Mni> PMID:17272929
- Il2rg (interleukin 2 receptor, gamma chain): Il2rg<tm1Sug>/Il2rg<tm1Sug> PMID:12069389
- Chrna7 (cholinergic receptor, nicotinic, alpha polypeptide 7): Chrna7<tm1Bay>/Chrna7<tm1Bay> PMID:15364017
- Kdm3b (KDM3B lysine (K)-specific demethylase 3B): Kdm3b<tm1Jxu>/Kdm3b<tm1Jxu> PMID:25892958
- Prl (prolactin): Prl<tm1Hmn>/Prl<tm1Hmn> PMID:9384572
- Fshr (follicle stimulating hormone receptor): Fshr<tm1Saco>/Fshr<+> PMID:11089565
- Csf2 (colony stimulating factor 2 (granulocyte-macrophage)): Csf2<tm1Ard>/Csf2<tm1Ard> PMID:10684813
- Chst8 (carbohydrate sulfotransferase 8): Chst8<tm1.1Jub>/Chst8<tm1.1Jub> PMID:18431515
- Prkaa1 (protein kinase, AMP-activated, alpha 1 catalytic subunit): Prkaa1<tm1Sbj>/Prkaa1<tm1Sbj> PMID:35459945
- C3 (complement component 3): C3<tm1Crr>/C3<tm1Crr> PMID:19205046
- Gclm (glutamate-cysteine ligase, modifier subunit): Gclm<tm1Tjka>/Gclm<tm1Tjka> PMID:26083875
- Nos3 (nitric oxide synthase 3, endothelial cell): Nos3<tm1Plh>/Nos3<tm1Plh> PMID:10377046
- Nr2c2 (nuclear receptor subfamily 2, group C, member 2): Nr2c2<tm1Chc>/Nr2c2<tm1Chc> PMID:18174360
- Hoxa5 (homeobox A5): Hoxa5<tm1Rob>/Hoxa5<tm1Rob> PMID:22315454
- Eef2k (eukaryotic elongation factor-2 kinase): Eef2k<tm1Agry>/Eef2k<tm1Agry> PMID:24582807
- Il5 (interleukin 5): Il5<tm1Kopf>/Il5<tm1Kopf> PMID:11058459
- Gnrhr (gonadotropin releasing hormone receptor): Gnrhr<tm1(GNRHR1)Xen>/Gnrhr<tm1(GNRHR1)Xen> PMID:23632635
- Vgf (VGF nerve growth factor inducible): Vgf<tm1Srjs>/Vgf<tm1Srjs> PMID:10433265
- Magel2 (MAGE family member L2): Magel2<tm1Stw>/Magel2<+> PMID:19172181
- Per2 (period circadian clock 2): Per2<tm1Brd>/Per2<tm1Brd> PMID:18367514
- Clock (clock circadian regulator): Clock<m1Jt>/Clock<m1Jt> PMID:15296754
- Six6 (sine oculis-related homeobox 6): Six6<tm1Rsd>/Six6<tm1Rsd> PMID:21228153
